Phenotype: abnormal pancreas secretion
Species: Mus musculus
Database: Mouse Genome Informatics, Mammalian Phenotype annotations of single-gene genotypes
Description: anomaly in the production and/or release of biologically active substances from pancreatic tissue
Identifier: MP:0002694
Parent terms: is a abnormal pancreas physiology
Child terms with annotated genes: abnormal pancreatic amylase secretion (1); abnormal endocrine pancreas secretion (153)

Genes whose perturbation gives this phenotype (8):
- Sytl1 (synaptotagmin-like 1): Sytl1<tm1Mitf>/Sytl1<tm1Mitf> PMID:18477466
- Cckar (cholecystokinin A receptor): Cckar<tm1Kym>/Cckar<tm1Kym> PMID:11893936
- Ift88 (intraflagellar transport 88): Ift88<Tg737Rpw>/Ift88<Tg737Rpw> PMID:15226261; Ift88<Tg737Rpw>/Ift88<Tg737Rpw> PMID:15580285
- Slc26a6 (solute carrier family 26, member 6): Slc26a6<tm1Smua>/Slc26a6<tm1Smua> PMID:17053783
- Wfs1 (wolframin ER transmembrane glycoprotein): Wfs1<tm1Yoka>/Wfs1<tm1Yoka> PMID:15056606
- Gipr (gastric inhibitory polypeptide receptor): Gipr<tm1Thor>/Gipr<tm1Thor> PMID:14966573
- Vamp8 (vesicle-associated membrane protein 8): Vamp8<tm1Hong>/Vamp8<tm1Hong> PMID:18535671
- Pax4 (paired box 4): Pax4<tm1Pgr>/Pax4<tm1Pgr> PMID:9121556

Further genes annotated to more specific terms (152):
Irs1, Sidt2, Chgb, Sstr5, Adipoq, Akap5, Hprt1, Rab37, Gast, Rph3al, Kcnb1, Glis3, Abhd6, Cadps2, Afmid, Pdzd2, Bhlha15, Sphkap, Oprm1, Gcgr, Vamp4, Nkx2-2, Col5a3, Gnao1, Cacna1d,
Ucn3, Gper1, Mapk8, Lpin1, Gjd2, Mir184, Eif2s1, Kcnj11, Samd4, Unc13a, Sox4, Sgpp2, Pde3b, Gpr68, Gem, Hint2, Abcc8, Ghrl, Pcsk2, Nkx6-1, Mpc2, Hadh, Pik3cb, Sirt1, Ilrun,
Hmga1, Sertad1, Prkcd, Foxa1, Fkbp1b, Ccdc80, Gal, Dbh, Hipk3, Irs2, Pbx1, Cdkal1, Mafa, Alx3, Arfgef3, Snap25, Atxn2, Clock, Aqp7, Stat4, Il6, Pik3r1, Bad, Fem1b, Pgr,
Cacna1e, Hnf1b, Myrip, Ank2, Mapk13, Mirc36, Anxa7, P2ry14, Gpr142, Pfkm, Mir375, Rps6, Fam3b, Rnf213, Kl, Rapgef3, E2f1, Rims2, Prkaa2, Slc30a8, Ins2, Esr2, Or12d17, Uox, Tgfbi,
Trh, Slc39a8, Lep, Cartpt, Ffar4, Kcnk16, Thra, Pdx1, Slc8a1, Cyb5r4, Cisd2, Gpr27, Sytl4, Itpr1, Nnt, Sgms1, Kmt2b, Ffar1, Dpp4, Phpt1, Eif2ak3, Rarres2, Pask, Tlr2, Prlr,
Insr, Ace, Lrp5, Rpl13a, Bmal1, Hnf1a, Tcirg1, Lepr, Kcnh6, Rps6kb1, Rai1, Dhtkd1, Atf4, Slc2a4, Rapgef4, Nampt, Nnat, Chrm3, Ceacam2, Ero1b, Gck, Gpd2, Stxbp3, Aldh1b1, C1qtnf5,
Slc9b2, C1qtnf9
